adrenomedullin receptor complex
Mus musculus, Gene Ontology annotations

A transmembrane, G protein-coupled signaling receptor complex which is capable of adrenomedullin receptor activity.

Identifier: GO:1903143
Parent terms: is a G protein-coupled receptor dimeric complex; is a calcitonin family receptor complex
Aspect: cellular component
Evidence codes: IEA electronic annotation; ISO sequence orthology; ISS sequence or structural similarity

Genes annotated directly (3):
- Calcrl (calcitonin receptor-like): part of, IEA; ISS; ISO
- Ramp3 (receptor (calcitonin) activity modifying protein 3): part of, IEA; ISO
- Ramp2 (receptor (calcitonin) activity modifying protein 2): part of, ISO
